# meiotic spindle (GO:0072687)

Organism: Caenorhabditis elegans
Source: WormEnrichr library Coexpression Predicted GO Cellular Component 2018
Set type: genes predicted for the term from their co-expression with genes already linked to it

Genes (96):
acly-2, ani-1, apc-17, arid-1, cdt-2, cec-10, cec-7, ced-3, cgh-1, chk-1, chl-1, cin-4, cpar-1, cpb-3, cye-1, cyk-4, deps-1, dgtr-1, dna-2, egg-4, egg-5, exo-3, gla-3, gld-1, glp-1,
gpd-1, gpd-4, hat-1, hcp-1, hcp-4, him-6, hmg-12, hrde-1, htp-3, icp-1, ima-2, isw-1, kca-1, klp-15, klp-16, klp-18, klp-19, knl-3, lex-1, M116.5, mcm-2, mel-28, mes-4, mex-1, morc-1,
mre-11, mrp-4, mut-7, nmy-2, npp-10, npp-9, ntl-2.2, orc-1, parp-1, phf-10, plk-1, plk-2, pold-1, pole-1, polh-1, pqn-59, prg-1, puf-5, rcor-1, rga-3, rme-2, rnp-8, rpn-2, sas-1, scc-1,
scc-3, sep-1, set-9, smc-6, snpc-1.2, snrp-200, spd-1, such-1, T19H12.2, taf-2, taf-6.1, tdc-1, top-3A, tpxl-1, ubr-5, wago-1, wbp-11, wdr-5.3, wee-1.3, xpb-1, zim-3
